# primary piRNA processing

Organism: Homo sapiens
Source: Gene Ontology annotations
Aspect: biological process
Evidence codes: IBA biological aspect of ancestor; IEA electronic annotation; ISS sequence or structural similarity

The process involved in converting precursor piRNAs into non-overlapping, contiguous primary piRNAs (approximately 24-30-nt piRNAs with a preference for a 5' uridine (U) via the endonucleolytic activity of cytosolic PIWI. This may include pre-piRNA maturation of 3' ends by trimming and 2'-O-methylation.

Genes annotated directly (2):
- PIWIL1 (piwi like RNA-mediated gene silencing 1): involved in, ISS; IEA
- TDRD12 (tudor domain containing 12): involved in, IBA

Identifier: GO:0140990
Parent terms: is a piRNA processing
